# positive regulation of neuron death

Organism: Homo sapiens
Source: Harmonizome dataset GO Biological Process Annotations 2015
Set type: biological process

Any process that activates or increases the frequency, rate or extent of neuron death. (Gene Ontology, GO_1901216)

Genes (56):
- ABL1 (ABL proto-oncogene 1, non-receptor tyrosine kinase)
- AGRN (agrin)
- ASCL1 (achaete-scute family bHLH transcription factor 1)
- ATF4 (activating transcription factor 4)
- ATM (ATM serine/threonine kinase)
- BAD (BCL2 associated agonist of cell death)
- BAX (BCL2 associated X, apoptosis regulator)
- BCL2L11 (BCL2 like 11)
- CASP2 (caspase 2)
- CASP3 (caspase 3)
- CASP9 (caspase 9)
- CCL3 (C-C motif chemokine ligand 3)
- CDC34 (cell division cycle 34, ubiquitin conjugating enzyme)
- CDC42 (cell division cycle 42)
- CDK5 (cyclin dependent kinase 5)
- CDK5R1 (cyclin dependent kinase 5 regulatory subunit 1)
- CLU (clusterin)
- DAXX (death domain associated protein)
- DDIT3 (DNA damage inducible transcript 3)
- DDIT4 (DNA damage inducible transcript 4)
- EGR1 (early growth response 1)
- ELK1 (ETS transcription factor ELK1)
- EPHA7 (EPH receptor A7)
- FASLG (Fas ligand)
- FBXW7 (F-box and WD repeat domain containing 7)
- FGFR3 (fibroblast growth factor receptor 3)
- FOXO3 (forkhead box O3)
- GRIK2 (glutamate ionotropic receptor kainate type subunit 2)
- GRIK5 (glutamate ionotropic receptor kainate type subunit 5)
- ITGA1 (integrin subunit alpha 1)
- JUN (Jun proto-oncogene, AP-1 transcription factor subunit)
- MAP2K4 (mitogen-activated protein kinase kinase 4)
- MAP2K7 (mitogen-activated protein kinase kinase 7)
- MAP3K11 (mitogen-activated protein kinase kinase kinase 11)
- MAP3K5 (mitogen-activated protein kinase kinase kinase 5)
- MCL1 (MCL1 apoptosis regulator, BCL2 family member)
- MUSK (muscle associated receptor tyrosine kinase)
- NCF2 (neutrophil cytosolic factor 2)
- NF1 (neurofibromin 1)
- NQO1 (NAD(P)H quinone dehydrogenase 1)
- NR3C1 (nuclear receptor subfamily 3 group C member 1)
- PAK3 (p21 (RAC1) activated kinase 3)
- PCSK9 (proprotein convertase subtilisin/kexin type 9)
- PICALM (phosphatidylinositol binding clathrin assembly protein)
- PMAIP1 (phorbol-12-myristate-13-acetate-induced protein 1)
- PRKN (parkin RBR E3 ubiquitin protein ligase)
- RAPSN (receptor associated protein of the synapse)
- SRPK2 (SRSF protein kinase 2)
- TFAP2A (transcription factor AP-2 alpha)
- TFAP2B (transcription factor AP-2 beta)
- TGFB2 (transforming growth factor beta 2)
- TNF (tumor necrosis factor)
- TNFRSF1A (TNF receptor superfamily member 1A)
- TP53 (tumor protein p53)
- UBE2M (ubiquitin conjugating enzyme E2 M)
- ZNF746 (zinc finger protein 746)

Link: http://amigo.geneontology.org/amigo/term/GO:1901216
